Organism: Homo sapiens
Source: Harmonizome dataset HMDB Metabolites of Enzymes
Set type: metabolite
Association: protein-metabolite associations by manual literature curation
Measurement: association by literature curation

Genes (34):
LIPA, APOE, APOC3, CPT1A, PNPLA4, APOB, CPT1B, CPT2, LIPG, APOA4, APOA5, DGAT1, PNPLA3, LIPC, CETP, CEL, PLB1, PNLIP, APOA1, LIPE, MTTP, SLC27A1, PNLIPRP2, MOGAT1, MGLL,
DGAT2, MOGAT2, LIPF, PNLIPRP1, MOGAT3, LPL, P4HB, CD36, CES1

Gene set: TG(20:2n6/18:2(9Z,12Z)/22:6(4Z,7Z,10Z,13Z,16Z,19Z))
Link: http://www.hmdb.ca/metabolites/HMDB53470
